pycnodysostosis
Homo sapiens, GenCC gene-disease validity submissions

Identifier: MONDO:0009940

Genes (1):
- CTSK (cathepsin K): definitive (autosomal recessive, Ambry Genetics); definitive (autosomal recessive, ClinGen) PMID:8647860 PMID:8703060; strong (autosomal recessive, Genomics England PanelApp); strong (autosomal recessive, Labcorp Genetics (formerly Invitae)) PMID:12125807 PMID:21569238; 4 more
